Disease: myofibrillar myopathy 9
Species: Rattus norvegicus
Database: Rat Genome Database disease ontology annotations
Description: A myofibrillar myopathy characterized by adult onset of slowly progressive muscle weakness involving the diaphragm and resulting in respiratory insufficiency that has material basis in heterozygous mutation in the TTN gene on chromosome 2q31.
Identifier: DOID:0111188
Synonyms: distal myopathy with early respiratory failure, autosomal dominant; Edstrom Myopathy; hereditary inclusion body myopathy with early respiratory failure; Hereditary Myopathy with Early Respiratory Failure; HIBM-ERF; HMERF
Parent terms: is a myofibrillar myopathy; is a respiratory failure; is a distal myopathy
Evidence codes: ISO sequence orthology

Genes annotated directly (1):
- Ttn (titin): ISO from CTD; ISO from OMIM; ISO from ClinVar PMID:10053013; 2 more
